Constitutive Signaling By EGFRvIII R-HSA-5637810
Homo sapiens, Enrichr library Reactome 2022

Set type: genes taking part in a curated pathway
Resource: https://reactome.org/download-data

Genes (14):
CBL, CDC37, EGF, EGFR, GRB2, HRAS, HSP90AA1, NRAS, PIGU, PIK3CA, PIK3R1, PLCG1, SHC1, SOS1
